histone H3K4 trimethyltransferase activity
Aspergillus nidulans FGSC A4, Gene Ontology annotations

Catalysis of the reaction: L-lysyl4-[histone H3] + 3 S-adenosyl-L-methionine = 2 H+ + N6,N6-trimethyl-L-lysyl4-[histone H3] + 3 S-adenosyl-L-homocysteine. This reaction is the successive addition of three methyl groups to the unmethylated lysine residue at position 4 of histone H3, producing histone H3K4me3.

Identifier: GO:0140999
Synonyms: histone H3K4 trimethylase activity; histone lysine N-trimethyltransferase activity (H3-K4 specific)
Parent terms: is a histone H3K4 methyltransferase activity
Aspect: molecular function
Evidence codes: IEA electronic annotation; ISS sequence or structural similarity

Genes annotated directly (1):
- set1 (histone methyltransferase SET1): enables, IEA; ISS
